Transcription factor: Mdm4 (MDM4 regulator of p53)
Species: Mus musculus
Database: TFLink, small-scale evidence

Targets (1):
- Trp53 (transformation related protein 53): inferred by curator [TRRUST]; PMID 16492744, 11528400, 14712235, 19371999, 19910468, 17875722 and 4 more
